Organism: Homo sapiens
Source: miEAA, SM2miR mature

microRNAs (6):
- hsa-miR-337-3p
- hsa-miR-93-5p
- hsa-miR-22-3p
- hsa-miR-27a-3p
- hsa-miR-16-5p
- hsa-miR-31-5p

microRNA set: Calcium sulfate (CaS)
